Organism: Homo sapiens
Source: ChEA3 tissue library, urinary
Content: genes co-expressed with the factor in samples of this tissue

Co-expressed genes (300):
HOXA9, HOXA11, TMEM98, SMO, HOXA3, NCAM1, CADM1, HOXD11, TRIL, DACH1, STMN1, ZFTA, WT1, RPL13, CCDC8, LYPD1, NR2F1, HMGB1, FOXC2, HOXA6, HOXA5, ALDH1A2, ATXN7L3B, ZNF22, MYL6B,
PRPF31, SAMD11, HOXD10, AC240274.1, MACROH2A2, NREP, SMARCE1, CFAP20, GPC3, MARCKSL1, AC011043.1, TMEM100, COL9A1, IK, NR2F2, UBE2E3, KLHL14, GPR162, EFNB3, ROBO2, C6orf118, ASXL3, UNC5C, BMP7, HOXB9,
MDK, TGIF2, ZBED3, HNRNPDL, ZNF232, PRTG, BCL7A, SMAD9, RBM4, SSBP3, H1-10, LGR5, DUT, FAM171A2, MRPS31, ZNF629, HMGN2, ZNF428, HNRNPM, BEX1, DOC2B, CACHD1, CHRFAM7A, LEF1, MYH10,
LMX1B, PKDCC, HOXA7, ITM2C, RBM8A, PNMA8A, HOXC10, COL26A1, ZNF32, RAB34, KCNE5, DGKK, RCN1P2, EHMT2, MED4, CCDC74A, GPX7, RPL6, HNRNPA0, RTL6, EMILIN3, TMEM18, PTMA, MAP9, RP1-152L7.5,
MEIS1, SPSB4, C8orf89, EMID1, HOXA4, UBTF, HOXB2, ZCCHC3, HOXC4, SUMO2, RBP1, DENND5B, ALX1, THAP3, HOXB6, ROR2, ID4, NEO1, PRKRA, MEX3A, TCEAL5, ZKSCAN2, SIX5, POLR1H, HOXD4,
TCF21, LRRIQ1, TERF2IP, H3-3A, EYA1, BEX3, HMGB1P5, SEPTIN6, FAM110B, MFAP2, BRD3, TSPAN3, CBX1, CITED1, CFAP91, GFOD3P, CWC15, RBM22, CDO1, RBM10, SMIM10, RPS15, MAZ, CDH20, KDM2B,
WASF3, SHISA2, ARGLU1, GDF11, HAUS5, ODC1, AMPH, TUBB2B, PTN, TAF7, ZNF853, PAFAH1B3, C1QTNF4, METTL17, ZNF300, MNS1, CHTOP, ZNF423, SRSF12, MEST, SMARCB1, MNAT1, SULT1E1, ZNF322, COL21A1,
SOX12, CBX2, EIF3F, CCDC28B, GRAMD1A, HMGN1, ITGA8, HOXB7, KAT6B, CCDC34, DBN1, ZNF404, RP11-834C11.7, NDN, CDH7, LRRC4B, GJA3, RRP7BP, AASDHPPT, DDAH2, NAALAD2, P3H4, NAP1L1, MAGED2, ZBTB46,
RPL18, ZCCHC18, SPECC1L, PRTFDC1, LRRC75A, MAGED4B, FOXD2, ATE1OSP, ID3, CENPV, CNTFR, ARMH4, CNTN4, TTC28, DIPK1B, RPL5, RPL15, LRP4, SNCAIP, PNMA1, HOXC5, RBM4B, PAIP2, CIBAR1, RPL13P12,
BAHCC1, RTL5, COL2A1, PNN, CCDC74B, NGRN, UNC119B, UBE2L3, FGD1, HOXC9, TMEM200C, RPS10, DZIP1, NGDN, RTF1, ADAMTS15, GPS2, CR392000.1, C1QTNF7, EEF1D, CH17-5A7.1, ING3, TEX26, MEIS2, HOXB5,
CRISPLD1, FGF10, ST8SIA2, RP11-1212A22.4, C1QTNF3, SEPTIN7, EGFLAM, PRDX3P3, TTF1, ZNF205, TEAD2, DCP1A, RPS8, SALL1, SMC3, CPXM1, IL17RD, HNRNPA1L2, RFPL3S, SLC32A1, EFS, AUTS2, ZNF618, FXYD6, PAGR1,
PLEKHO1, NOX3, FOXC1, SAFB, MOXD1, MEX3B, H2AZ2, MYG1, MAMSTR, OCA2, GOLGA2P7, DNAJC9, NSA2, KCNH2, KCNJ8, DVL2, HOXC6, PLEKHG4B, SMIM10L1, ACBD6, DCAF7, ZNF512, CFDP1, ST13, UPF3B

Transcription factor: HOXA10 (homeobox A10)
